Organism: Mus musculus
Source: miEAA, NPInter mature

microRNAs (6):
- mmu-miR-1904
- mmu-miR-194-5p
- mmu-miR-1950
- mmu-miR-1953
- mmu-miR-542-3p
- mmu-miR-666-3p

microRNA set: Slc1a4
